# PD217299

Organism: Homo sapiens
Source: Probes & Drugs

Targets (4):
- CA12 (carbonic anhydrase 12): biochemical pActivity 6.83
- CA2 (carbonic anhydrase 2): biochemical pActivity 8.19
- CA9 (carbonic anhydrase 9): biochemical pActivity 6.33
- CA1 (carbonic anhydrase 1): biochemical pActivity 7.3
